Mavs
Mus musculus, miEAA, miRTarBase mature

microRNAs (17):
mmu-miR-1187 mmu-miR-1198-5p mmu-miR-1b-5p mmu-miR-329-3p mmu-miR-34b-5p mmu-miR-362-3p mmu-miR-466a-5p mmu-miR-466d-5p mmu-miR-466e-5p mmu-miR-466f-3p mmu-miR-466i-3p mmu-miR-466i-5p mmu-miR-466k mmu-miR-466l-5p mmu-miR-466p-5p mmu-miR-467f mmu-miR-511-3p
